# YPS1 (aspartyl protease)

Organism: Saccharomyces cerevisiae
Source: TFLink, small-scale evidence

Targets (1):
- CCC1 (Ccc1p): tag visualisation by luciferase assay [Yeastract]; PMID 25368382, 24170807
